Organism: Homo sapiens
Source: Enrichr library Virus-Host PPI P-HIPSTer 2020
Set type: human proteins that interact, or are predicted to interact, with a virus or viral protein
Resource: http://phipster.org/

Genes (21):
- ATM (ATM serine/threonine kinase)
- BRCA1 (BRCA1 DNA repair associated)
- CLPB (ClpB family mitochondrial disaggregase)
- GRB2 (growth factor receptor bound protein 2)
- ITGA4 (integrin subunit alpha 4)
- MCM7 (minichromosome maintenance complex component 7)
- SFN (stratifin)
- SRC (SRC proto-oncogene, non-receptor tyrosine kinase)
- STAT1 (signal transducer and activator of transcription 1)
- STAT3 (signal transducer and activator of transcription 3)
- TAP2 (transporter 2, ATP binding cassette subfamily B member)
- TERF1 (telomeric repeat binding factor 1)
- TERF2 (telomeric repeat binding factor 2)
- TK1 (thymidine kinase 1)
- VCP (valosin containing protein)
- YWHAB (tyrosine 3-monooxygenase/tryptophan 5-monooxygenase activation protein beta)
- YWHAE (tyrosine 3-monooxygenase/tryptophan 5-monooxygenase activation protein epsilon)
- YWHAG (tyrosine 3-monooxygenase/tryptophan 5-monooxygenase activation protein gamma)
- YWHAH (tyrosine 3-monooxygenase/tryptophan 5-monooxygenase activation protein eta)
- YWHAQ (tyrosine 3-monooxygenase/tryptophan 5-monooxygenase activation protein theta)
- YWHAZ (tyrosine 3-monooxygenase/tryptophan 5-monooxygenase activation protein zeta)

Gene set: Human TMEV-like cardiovirus protein 2C
